Organism: Homo sapiens
Source: miEAA, miRTarBase mature

microRNAs (1):
- hsa-miR-26b-5p

microRNA set: RAMP2-AS1
